Gene set: ATP-binding cassette (ABC) transporter complex
Species: Homo sapiens
Database: Harmonizome dataset GO Cellular Component Annotations 2023
Description: A complex for the transport of metabolites into and out of the cell, typically comprised of four domains; two membrane-associated domains and two ATP-binding domains at the intracellular face of the membrane, that form a central pore through the plasma membrane. Each of the four core domains may be encoded as a separate polypeptide or the domains can be fused in any one of a number of ways into multidomain polypeptides. In Bacteria and Archaebacteria, ABC transporters also include substrate binding proteins to bind substrate external to the cytoplasm and deliver it to the transporter. (Gene Ontology, GO_0043190)
Link: http://amigo.geneontology.org/amigo/term/GO:0043190
Set type: cellular component
Association: gene-cellular component associations from curated gene annotations
Measurement: association by literature curation

Genes (6):
ABCA2, ABCB6, ABCB8, ABCD4, ABCG5, ABCG8
